# BIOCARTA_INSULIN_PATHWAY

Organism: Homo sapiens
Source: MSigDB 2026.2.Hs, BioCarta pathways

Insulin Signaling Pathway. The appropriate signaling through the insulin pathway is critical for the regulation of glucose levels and the avoidance of diabetes. Insulin forms a complex with the Insulin Receptor (IR) and b chains to form the active signaling complex. Through recruitment of adaptor molecules and the activation of RAS, the activated IR can cause transcriptional activation.

Members (21):
INSR, PIK3R1, IRS1, PIK3CG, PIK3CA, MAPK8, RASA1, MAP2K1, GRB2, SLC2A4, MAPK3, SOS1, RAF1, PTPN11, FOS, ELK1, SHC1, CSNK2A1, SRF, HRAS, JUN
